Organism: Homo sapiens
Source: Alliance of Genome Resources disease annotations
Evidence codes: IAGP association of genotype and phenotype; IEA electronic annotation; IEP expression pattern; IMP mutant phenotype

Associated genes (10):
- BCL2L1 (BCL2 like 1): implicated, IMP PMID:21998213
- ENG (endoglin): marker, IEP PMID:25030442
- ETV6 (ETS variant transcription factor 6): implicated, IAGP PMID:9539781
- FCGR2A (Fc gamma receptor IIa): implicated, IAGP PMID:20705761
- FCGR2B (Fc gamma receptor IIb): implicated, IAGP PMID:20705761
- GSR (glutathione-disulfide reductase): marker, IEP PMID:8569275
- GSTM1 (glutathione S-transferase mu 1): implicated, IAGP PMID:22537952
- GSTP1 (glutathione S-transferase pi 1): implicated, IAGP PMID:12010828
- GSTT1 (glutathione S-transferase theta 1): implicated, IAGP PMID:22537952
- TAL1 (TAL bHLH transcription factor 1, erythroid differentiation factor): implicated via orthology, IEA based on Tal1 (Mmu)

Shown not to apply (2):
- FCGR2A : not implicated, IAGP PMID:15217834
- FCGR3A (Fc gamma receptor IIIa): not implicated, IAGP PMID:15217834

Further genes annotated to more specific terms (154):
BCL2, STAT3, CD80, GH1, HMGA1, BTK, CYP3A5, DBP, CYBA, TCL1A, SNRPE, ABCC2, DNMT3B, IL6, DNMT3A, BCL11A, CFB, CBL, CXCR4, TPMT, HLA-DQA1, TGIF2, KDM2B, ICAM1, CNTN2,
ZEB2, NOS3, IL1B, EPHX1, PTPN22, CYP1A1, APOE, MEIS3P2, TP53, GFI1B, ABCG2, IFNG, TES, PRAME, ABL1, HDAC2, CD46, KDM6A, PAX5, MTRR, HDAC1, FLT3, HFE, RPL5, DHFR,
STAT5A, KMT2A, IL5, DKC1, PHF6, AICDA, NOTCH3, MTR, XRCC1, MTHFR, CD40LG, CYP2D6, CYP2B6, CSF3, MIR21, BRD2, TNFSF13, IKZF1, PDGFRA, GPX1, JAK3, TSR1, NUP214, KRAS, TYMS,
DNTT, THBD, NBN, AKR1C3, CD79B, TNF, DOT1L, KDM3B, MEFV, MYB, TFPI, TERT, BCR, ERCC2, ITPA, HDAC4, ABCB1, LMO2, IL1RN, CTCF, DPYD, CTLA4, RPL10L, GPI, NUP98,
NQO1, RPS15, EZH2, MIR155, TNFRSF10A, F13A1, FGA, IL1A, FAS, TM9SF2, CD40, NOTCH1, CSPG4, TAL2, TLX1, BAX, GNAS, MYC, NRAS, HLF, TTC12, CD68, HLA-DQB1, CCND1, CAST,
CDKN2A, CREBBP, RPL10, PTEN, CD163, IRF4, PECAM1, IL10, CCDC50, TEF, ERCC1, F3, ABO, AK3, CD274, CARD11, RPL11, TGIF2LX, H1-2, FOXP3, PON1, JAK1, NAT2, MS4A1, CD86,
HK1, LYL1, GNB1, TCN2

Disease: lymphoid leukemia
A leukemia that has material basis in a B-cell or T-cell lineage involving primarily the bone marrow and the peripheral blood.
Identifier: DOID:1037
Synonyms: lymphoblastic leukaemia; lymphocytic leukaemia; lymphocytic leukemia; lymphocytic leukemias; lymphoid leukemias
Parent terms: is a lymphoma; is a leukemia
Child terms with annotated genes: aggressive NK-cell leukemia (1); prolymphocytic leukemia (1); chronic lymphocytic leukemia (17); acute leukemia (154)
